Organism: Homo sapiens
Source: MSigDB 2026.2.Hs, Human Phenotype Ontology

Members (10):
CTSH, DNMT1, HCRT, HLA-DQB1, HLA-DRB1, MOG, P2RY11, TNFSF4, TRANK1, ZNF365

Set: HP_SLEEP_WAKE_TRANSITION_ABNORMALITY
Sleep-wake transition abnormality. A parasomnia that occurs with awareness and recollection during the transition between sleep and and awake states. [PMID:30252388, PMID:32949545]
Exact source: HP:5200293
